# regulation of telomere maintenance via telomere lengthening

Organism: Macaca mulatta
Source: Gene Ontology annotations
Aspect: biological process
Evidence codes: IBA biological aspect of ancestor; IEA electronic annotation

Any process that modulates the frequency, rate or extent of telomere maintenance via telomere lengthening.

Genes annotated directly (1):
- TINF2 (TERF1 interacting nuclear factor 2): involved in, IEA; IBA

Further genes annotated to more specific terms (27):
- NAT10 (N-acetyltransferase 10)
- GNL3L (G protein nucleolar 3 like)
- PIF1 (PIF1 5'-to-3' DNA helicase)
- CCT7 (chaperonin containing TCP1 subunit 7)
- FBXO4 (F-box protein 4)
- RTEL1 (regulator of telomere elongation helicase 1)
- DCP2 (decapping mRNA 2)
- STN1 (STN1 subunit of CST complex)
- TERF1 (telomeric repeat binding factor 1)
- HNRNPA1 (heterogeneous nuclear ribonucleoprotein A1)
- HNRNPU (heterogeneous nuclear ribonucleoprotein U)
- SOX7 (SRY-box transcription factor 7)
- ATM (ATM serine/threonine kinase)
- TERF2 (telomeric repeat binding factor 2)
- CCT2 (chaperonin containing TCP1 subunit 2)
- ERCC4 (ERCC excision repair 4, endonuclease catalytic subunit)
- TNKS2 (tankyrase 2)
- EXOSC10 (exosome component 10)
- POT1 (protection of telomeres 1)
- ACD (ACD shelterin complex subunit and telomerase recruitment factor)
- SLX4 (SLX4 structure-specific endonuclease subunit)
- DHX36 (DEAH-box helicase 36)
- PARN (poly(A)-specific ribonuclease)
- TNKS (tankyrase)
- TP53 (tumor protein p53)
- CDK3 (cyclin dependent kinase 3)
- CTC1 (CST telomere replication complex component 1)

Identifier: GO:1904356
Parent terms: is a regulation of telomere maintenance
Regulates: regulates telomere maintenance via telomere lengthening
Child terms with annotated genes: regulation of telomere maintenance via telomerase (24); negative regulation of telomere maintenance via telomere lengthening (21); positive regulation of telomere maintenance via telomere lengthening (11)
